# positive regulation of regulated secretory pathway

Organism: Rattus norvegicus
Source: Gene Ontology annotations
Aspect: biological process
Evidence codes: IEA electronic annotation; ISO sequence orthology

Any process that activates or increases the frequency, rate or extent of regulated secretory pathway.

Genes annotated directly (6):
- Rab15 (RAB15, member RAS oncogene family): involved in, IEA; ISO
- Rab27a (RAB27A, member RAS oncogene family): involved in, ISO
- Rab3a (RAB3A, member RAS oncogene family): involved in, ISO
- Rab3d (RAB3D, member RAS oncogene family): involved in, IEA; ISO
- Stxbp3 (syntaxin binding protein 3): involved in, IEA
- Unc13d (unc-13 homolog D): involved in, ISO

Further genes annotated to more specific terms (61):
Crhr1, F2rl1, Tac1, Stxbp2, Doc2a, Snx4, Ms4a2, Ap1g1, Rph3a, Gata1, Nlgn1, Cdk5, Scamp5, Adora3, Fgr, Cdk5r2, Syt1, Syt10, RT1-CE5, Il13, Fcer1g, Syk, Itgam, Stx1a, Ptafr,
Arf1, Adora2b, Cd160, Pld2, Itgb2, Gata2, Cd177, Cacna1g, Stx4, Ppp3ca, Zp3, Cacna1h, ENSRNOG00000070986, Cacna1b, Hyal3, Il4, Gab2, Vamp8, Slc4a8, Syt9, Vamp7, Sphk2, Dnm1l, Pla2g3, Doc2b,
Lypd10l1, Fcer1a, Lamp1, Klrc2, Stxbp1, Rph3al, Cacna1i, Il4r, Kcnb1, Syt7, Syt4

Identifier: GO:1903307
Synonyms: up regulation of regulated secretory pathway; up-regulation of regulated secretory pathway; upregulation of regulated secretory pathway
Parent terms: is a positive regulation of exocytosis; is a regulation of regulated secretory pathway
Regulates: positively regulates regulated exocytosis
Child terms with annotated genes: positive regulation of leukocyte degranulation (36); positive regulation of calcium ion-dependent exocytosis (23); positive regulation of synaptic vesicle exocytosis (6)
